Organism: Mus musculus
Source: miEAA, miRTarBase mature

microRNAs (1):
mmu-miR-425-5p

microRNA set: Wdr7
